# RHOT2

Organism: Homo sapiens
Source: Harmonizome dataset Pathway Commons Protein-Protein Interactions
Set type: interacting protein
Association: protein-protein associations from low-throughput or high-throughput protein-protein interaction data
Measurement: association by data aggregation

ras homolog family member T2. This gene encodes a member of the Rho family of GTPases. The encoded protein is localized to the outer mitochondrial membrane and plays a role in mitochondrial trafficking and fusion-fission dynamics. [provided by RefSeq, Nov 2011] (NCBI Entrez Gene Database, 89941)

Genes (942):
A2M, ABCE1, ABI1, ABR, ACACA, ACADS, ACAP2, ACIN1, ACOT11, ACSF2, ACTN4, ADAM10, ADGRF5, ADRM1, AFG3L2, AGK, AGPAT5, AHCTF1, AHNAK, AIDA, AIFM1, AKAP13, AKAP8, AKAP8L, AKT1S1,
ALB, ALPI, ANAPC7, ANKFY1, ANKRD11, ANXA1, ANXA11, ANXA2, ANXA3, ANXA4, ANXA5, ANXA6, ANXA7, ANXA9, AP1G1, AP1M2, AP1S1, AP2A1, AP2A2, AP2B1, AP2M1, AP3B1, AP3D1, AP3M1, AP3S1,
APPL2, ARAF, ARAP1, ARAP2, ARAP3, ARCN1, ARF1, ARF4, ARF6, ARFGEF1, ARFGEF2, ARFRP1, ARHGAP1, ARHGAP11A, ARHGAP11B, ARHGAP12, ARHGAP15, ARHGAP17, ARHGAP18, ARHGAP19, ARHGAP20, ARHGAP22, ARHGAP23, ARHGAP24, ARHGAP25,
ARHGAP26, ARHGAP28, ARHGAP29, ARHGAP30, ARHGAP31, ARHGAP33, ARHGAP35, ARHGAP36, ARHGAP39, ARHGAP4, ARHGAP40, ARHGAP44, ARHGAP45, ARHGAP5, ARHGAP6, ARHGAP8, ARHGAP9, ARHGEF1, ARHGEF10L, ARHGEF11, ARHGEF12, ARHGEF16, ARHGEF17, ARHGEF18, ARHGEF2,
ARHGEF26, ARHGEF3, ARHGEF4, ARHGEF6, ARHGEF7, ARHGEF9, ARL1, ARL15, ARL2, ARL5A, ARL6IP1, ARL8A, ARL8B, ASAH1, ASPSCR1, ATAD3A, ATG3, ATG5, ATG7, ATM, ATP1A1, ATP2A2, ATP6V0C, ATP6V0D1, ATP6V1A,
ATP6V1B2, ATP6V1C1, ATP6V1C2, ATP6V1D, ATP6V1E1, ATP6V1G1, ATP6V1H, ATR, BAIAP2, BAZ1A, BAZ1B, BCAP29, BCAP31, BCCIP, BCR, BET1, BIN1, BLOC1S1, BLOC1S2, BLOC1S4, BLOC1S5, BLOC1S6, BNIP1, CAB39, CACYBP,
CAD, CADPS2, CALM1, CALR, CANX, CASK, CCDC50, CCDC9, CCND1, CCT2, CCT3, CCT4, CCT5, CCT6A, CCT7, CCT8, CDC23, CDC42, CDC42BPB, CDC42BPG, CDC42SE2, CDC5L, CDIPT, CDK1, CDK11A,
CDK4, CDK5, CEBPZ, CENPV, CFL1, CHCHD4, CHD3, CHD4, CHEK1, CHMP1A, CHMP1B, CHMP2A, CHMP5, CHMP6, CHN1, CHN2, CHP1, CIB1, CISD2, CKAP5, CLASP1, CLASP2, CLCN7, CLN5, CLN6,
CLPB, CLTA, CLTC, CNN2, CNNM3, CNPY3, COG3, COG4, COG5, COMMD3, COPB1, COPB2, COPE, COPG1, COPZ1, COXFA4, CPLX1, CPNE1, CPNE3, CPT1A, CSNK1A1, CSNK1D, CSNK2A2, CTNNA1, CTNNB1,
CTNND1, CTSA, CUX1, DCTN2, DCTN3, DDB1, DDX21, DDX41, DEPDC1B, DEPDC7, DGKK, DGKQ, DHCR7, DHX33, DHX9, DIAPH1, DIDO1, DLC1, DNM1L, DNM2, DNMBP, DOCK1, DOCK5, DOCK6, DOCK8,
DOP1B, DPM1, DST, DTNBP1, DUSP3, DYNC1H1, DYNC1I2, DYNC1LI1, DYNC1LI2, DYNLL1, DYNLRB1, E2F3, ECSIT, ECT2, EEF1A1, EEF2, EFTUD2, EGFR, EHD1, EHD4, EIF2B1, EIF2B2, EIF2B3, EIF2B4, EIF2B5,
EIF2D, EIF4A3, ELMO3, ENOX2, EPB41L2, EPB41L5, EPHA2, EPHB2, EPS8, EPS8L2, EPS8L3, ERBB3, ERBIN, ERGIC1, ERGIC2, ERGIC3, ERLIN1, ERLIN2, EXOC1, EXOC2, EXOC3, EXOC4, EXOC5, EXOC6, EXOC7,
EXOC8, EXPH5, FAM13A, FAM13B, FANCI, FASN, FBXO6, FERMT1, FGD1, FGD2, FGD3, FGD4, FIG4, FLII, FLNB, FLOT1, FNBP1L, FRMPD3, GAA, GADD45GIP1, GALC, GAPVD1, GBA1, GBF1, GCN1,
GDI2, GIGYF2, GLUD1, GLYR1, GM2A, GMIP, GNA11, GNAI1, GNAI2, GNAI3, GNAQ, GNAS, GNB1, GOLGA7, GOLIM4, GOLPH3, GOLPH3L, GOLT1B, GOPC, GOSR1, GOSR2, GPAM, GPD2, GPRC5A, GRB2,
GRIPAP1, GRTP1, GSK3B, GTPBP1, GTPBP2, HACL2, HADHA, HAUS1, HAUS3, HAUS5, HAX1, HCFC1, HELLS, HGS, HIP1, HIP1R, HLA-B, HLA-C, HLTF, HNRNPF, HNRNPR, HNRNPU, HOOK1, HOOK2, HSPA1B,
HSPA5, HSPA6, HSPA9, HTT, ILK, ILKAP, IMMT, IMPA1, INPP5B, INTS3, INTS5, INTS6, IPCEF1, IQGAP1, IQGAP2, IQGAP3, IRF9, IRS4, IST1, ITGB1, ITPK1, ITSN1, JAK1, KALRN, KAT2A,
KDM1A, KHDRBS1, KIF11, KIF1A, KIF20B, KIF2A, KIF4A, KIF5B, KIFC1, KLC1, KLC2, KLC4, KNTC1, KRT1, KRT14, KRT9, L3MBTL3, LAMP1, LAMP2, LAMTOR3, LANCL1, LBR, LEMD3, LGMN, LGR5,
LIMS1, LIMS2, LIN7C, LMNA, LMO7, LONP1, LPCAT1, LRBA, LRCH4, LRP10, LRPPRC, LSG1, LYN, MAD2L1, MAGED1, MAP1S, MAP2K2, MAP2K3, MAP2K4, MAPK1, MAPK13, MAPK14, MAPK3, MAPK7, MAPK8,
MAPK8IP3, MAPKAPK2, MAPKAPK3, MAPRE1, MARK2, MATR3, MCF2, MCF2L, MCM2, MOB1B, MON2, MOSPD2, MSH2, MSH6, MTOR, MVB12A, MVP, MYBBP1A, MYH9, MYO1B, MYO1C, MYO6, MYO7B, MYO9B, MYOF,
NAAA, NAGLU, NAPA, NAPG, NAT10, NCAPG, NCSTN, NDUFS1, NDUFS3, NDUFS7, NDUFS8, NEDD1, NEK6, NEK9, NET1, NEU1, NF1, NF2, NGEF, NIBAN2, NKIRAS2, NOC2L, NOLC1, NOTCH3, NPLOC4,
NRAS, NRBP1, NSF, NSMCE3, NUCLEOLIN, NUDC, NUMA1, NUP205, NUP50, NUP93, NUP98, OBSCN, OCRL, OPHN1, OSBP, OSBPL10, OSBPL11, OSBPL3, OSBPL8, OXA1L, OXSR1, PACSIN2, PARP1, PARVA, PARVB,
PCLO, PCTP, PCYOX1, PDCD4, PDCD6, PDCD6IP, PDS5A, PDS5B, PDZD8, PFKP, PGAM5, PGAP1, PHB1, PHB2, PHLDA2, PHLDA3, PICK1, PIK3C2B, PIK3R1, PIK3R2, PIK3R4, PIN1, PITPNA, PITPNB, PITPNM1,
PKN2, PLA2G4A, PLA2G4B, PLEC, PLEK2, PLEKHA1, PLEKHA2, PLEKHA5, PLEKHA7, PLEKHF2, PLEKHG2, PLEKHG3, PLEKHG5, PLEKHH1, PLIN3, PLS1, PMF1, PMM1, PNKD, POLG, POLR2B, PPM1A, PPM1B, PPP1CA, PPP1CB,
PPP1R7, PPP1R9B, PPP2CA, PPP2R1B, PPP2R2A, PPP4R3A, PPP5C, PPT1, PRAF2, PRKAA1, PRKAB1, PRKAG1, PRKAR2A, PRKCD, PRKDC, PRKN, PSAP, PSEN1, PTK2, PTK2B, PTP4A1, PTPN1, PTPN6, PTPN9, RAB10,
RAB11B, RAB13, RAB14, RAB17, RAB18, RAB19, RAB1A, RAB1B, RAB20, RAB21, RAB23, RAB25, RAB2A, RAB33B, RAB35, RAB3GAP1, RAB3GAP2, RAB43, RAB5A, RAB5B, RAB5C, RAB6A, RAB7A, RAB8A, RAB9A,
RABAC1, RABEP1, RABL2A, RABL3, RABL6, RAC1, RACGAP1, RACK1, RAF1, RALA, RALB, RALBP1, RAN, RANBP1, RANBP17, RANGAP1, RAP1A, RAP1GDS1, RAP2B, RAPGEF4, RASGRF2, RASL11A, RB1, RBBP7, RBSN,
RBX1, REPS1, RFC1, RHEB, RHOA, RHOF, RHOG, RHOT1, RIC8A, RIF1, RIMS1, RIN1, RINT1, RMND1, RNF2, ROCK1, RPS2, RPS26, RPS27L, RPS3, RPS6KA1, RPS6KA3, RPS6KA4, RPS6KA5, RRAS,
RRAS2, RSF1, RSU1, RTN3, RUFY1, RYK, SACM1L, SAMM50, SAR1A, SCAMP1, SCAMP2, SCAMP3, SCAMP4, SCARB2, SCD, SCFD1, SCFD2, SCO2, SCP2, SCYL1, SDF4, SEC22B, SEC23A, SEC31A, SEC61A1,
SEC61B, SEC61G, SEL1L, SELENBP1, SEPTIN10, SEPTIN11, SEPTIN14, SEPTIN2, SEPTIN7, SEPTIN8, SEPTIN9, SFMBT1, SFT2D2, SFT2D3, SGK3, SH2D3A, SH3BP1, SH3GL2, SH3GLB1, SH3GLB2, SHB, SHD, SHOC2, SIGMAR1, SKP1,
SLC16A3, SLC25A10, SLC25A3, SLC25A33, SLC25A4, SLC25A5, SLC25A6, SLC27A4, SLC2A1, SLC30A9, SMAD2, SMAD4, SMARCA1, SMC1A, SMC2, SMC3, SMC4, SMPD4, SNAP23, SNAP29, SNAPIN, SNF8, SNPH, SNTB2, SNX1,
SNX12, SNX13, SNX14, SNX15, SNX17, SNX2, SNX27, SNX3, SNX4, SNX5, SNX6, SNX7, SNX8, SNX9, SOS1, SOS2, SP1, SPC25, SPECC1L, SPTBN1, SRGAP1, SRGAP2, SRGAP3, SRSF5, SSR1,
STAG1, STAM, STAMBPL1, STARD10, STARD13, STARD5, STARD7, STARD8, STAT1, STAT3, STAT5A, STAT5B, STAT6, STEAP3, STK38, STK39, STOML2, STT3A, STUB1, STX12, STX16, STX17, STX18, STX3, STX4,
STX5, STX7, STXBP2, STXBP3, SUN2, SWAP70, SYDE1, SYDE2, SYK, SYNE2, SYNJ2BP, TAGAP, TAGLN2, TAOK1, TAOK3, TAP1, TAP2, TBC1D1, TBC1D10B, TBC1D15, TBC1D17, TBC1D4, TBC1D9B, TCERG1, TCF7L2,
TCP1, TEC, TECR, TELO2, TFRC, TGFBRAP1, TIAM1, TIAM2, TIMM50, TJP1, TJP2, TLN1, TLN2, TM9SF1, TMED1, TMED10, TMEM33, TNFAIP8, TNK1, TNXB, TOM1, TP53BP2, TPX2, TRABD, TRAFD1,
TRAK1, TRAPPC3, TRAPPC4, TRAPPC5, TRIM23, TRIM24, TRIM28, TRIO, TRIP10, TRRAP, TSC1, TSG101, TTC19, TTI1, TUBGCP2, TXLNA, TXLNG, UBA52, UBC, UBD, UCHL3, UHRF1, ULK3, UNC93B1, URGCP,
USE1, USH1C, USO1, USP8, USP9X, VAC14, VAMP3, VAMP7, VAMP8, VAPA, VAPB, VASP, VAV1, VAV2, VAV3, VIPAS39, VKORC1, VPS11, VPS16, VPS18, VPS25, VPS26A, VPS28, VPS29, VPS33A,
VPS33B, VPS35, VPS36, VPS37B, VPS39, VPS45, VPS4A, VPS4B, VPS51, VPS52, VRK1, VTA1, VTI1A, WASF2, WASH2P, WASHC2A, WASHC4, WASHC5, WASL, WDFY1, WDFY3, WDR6, WLS, WRN, XPO4,
XPO7, XPOT, XRCC5, XRCC6, YIF1A, YKT6, ZBED4, ZC3H11A, ZFPL1, ZFYVE1, ZFYVE9, ZNF148, ZNF300, ZNF568, ZW10, ZWILCH, ZWINT

Link: http://www.ncbi.nlm.nih.gov/gene/89941
